ISG15 transferase activity (GO:0042296)
Homo sapiens, miEAA, GO Annotations indirect mature

microRNAs (7):
hsa-miR-1-3p, hsa-miR-149-5p, hsa-miR-186-5p, hsa-miR-26b-5p, hsa-miR-3529-3p, hsa-miR-5692a, hsa-miR-6507-5p
